Organism: Danio rerio
Source: Gene Ontology annotations
Aspect: molecular function
Evidence codes: IBA biological aspect of ancestor; IEA electronic annotation

Genes annotated directly (1):
- pnkp: enables, IEA; IBA

GO term: polynucleotide 3'-phosphatase activity
Catalysis of the reaction: a 3'end (2'-deoxyribonucleotide 3'-phosphate)-DNA + H2O = a 3'-end 2'-deoxyribonucleotide-DNA + phosphate.
Identifier: GO:0046403
Parent terms: is a phosphatase activity
